Organism: Homo sapiens
Source: Enrichr library PFOCR Pathways 2023
Set type: genes read from a pathway figure of a published paper
Resource: https://pfocr.wikipathways.org/

Genes (9):
AREG, MAPK3, MAPK1, MAPK14, PGR, ALCAM, BTC, GC, EREG

Set: PMC3045483 F1
Study: PMC3045483
